Organism: Homo sapiens
Source: miEAA, miRTarBase mature

microRNAs (1):
- hsa-miR-375-3p

microRNA set: IFT80
